# tumor predisposition syndrome 2

Organism: Homo sapiens
Source: GenCC gene-disease validity submissions

Genes (1):
- MBD4 (methyl-CpG binding domain 4, DNA glycosylase): moderate (autosomal recessive, Ambry Genetics); moderate (autosomal recessive, ClinGen) PMID:17285135 PMID:27086921; strong (autosomal recessive, Labcorp Genetics (formerly Invitae)) PMID:29760383 PMID:30049810

Identifier: MONDO:0859267
